Organism: Xenopus laevis
Source: Alliance of Genome Resources disease annotations
Evidence codes: IEA electronic annotation

Associated genes (2):
- mak.L (male germ cell associated kinase L homeolog): implicated via orthology, IEA based on MAK (Hsa)
- mak.S (male germ cell associated kinase S homeolog): implicated via orthology, IEA based on MAK (Hsa)

Disease: retinitis pigmentosa 62
A retinitis pigmentosa that has material basis in mutation in the MAK gene on chromosome 6p24.2.
Identifier: DOID:0110380
Synonyms: MAK-RELATED CONDITION; MAK-RELATED DISORDERS; MAK-RELATED RETINOPATHY; RP62
Parent terms: is a autosomal recessive disease; is a retinitis pigmentosa
